ZNF117 (zinc finger protein 117)
Homo sapiens, ChEA3 tissue library, osteoblast

Content: genes co-expressed with the factor in samples of this tissue

Co-expressed genes (300):
ERV3-1, TRIM66, CCDC191, RP11-206L10.2, MZF1, PABPC1L, WSB1, GTF2IP20, PPIP5K1, RP11-1212A22.4, GOLGA8N, AGAP6, FAM231D, PLXNA3, CRMP1, DENND6B, NPIPA1, CH17-5A7.1, KHDC4, HERC2P9, ZNF841, ZNF83, NBPF11, EZH1, FAM157A,
RP13-104F24.1, TTLL3, ABCA2, TMPRSS9, NBPF12, INTS3, BTBD19, NFAT5, NDST2, LAT, SMG1P7, CSAD, OGT, RP4-800G7.2, GARIN1A, MAPK8IP3, HOOK2, RNPC3, MYL5, EP400P1, PRSS53, SEC61A2, RABL2A, GABBR1, MT-ND6,
PKD1P6, LENG8, HSPA12A, SCAND2P, RP11-927P21.5, UBE2G2, MT-ND5, NRBP2, ACAD11, ZNF337, RSRP1, KCTD7, MT-ND4L, ZSCAN18, CCDC154, RP13-104F24.3, NSUN5P1, MAST2, ZNF320, MAST3, EME2, ACCS, HCN3, GLI4, RP11-419C5.2,
FAM156A, ZNF577, PTTG1IP, ZNF767P, RABL2B, PNISR, FAM219B, TNK2, CYP4F35P, RP11-34P13.15, TUBG2, ANKZF1, KLC1, IDUA, AP1G2, ZNF432, ECHDC2, ZNF528, ZNF605, LRRC37A3, SLC2A11, MT-ND4, EGR2, TTC21A, AC024560.3,
STAG3L2, GOLGA8B, SEC31B, ZNF224, FADS3, RP11-34P13.16, TTC14, APBB3, PDCD6IP, DMTF1, NPIPB5, ATP6V0A1, RP11-384K6.6, PLEKHH2, GCNA, RP11-274B21.2, POGZ, GON4L, TRIM52, SPPL2B, ZNF251, FHIP1B, SYNE4, SPAG17, MKNK1,
CLK2, MAN2B2, ALS2CL, MARF1, AHSA2P, ZNF404, PLXNB3, ZNF600, AGAP5, USP32P3, FRG1BP, KLKB1, DCAF5, ASIC3, SLC23A3, WASH5P, AJM1, ACAD10, SH3YL1, LCNL1, ZNF415, ZFC3H1, ZNF23, RP11-49C9.2, IDS,
GTF2IP12, AC138969.4, SLC25A37, CCNL2, LINC01347, PILRB, ZNF365, TTC13, CCDC158, SUPT7L, GTPBP2, CCN6, ACAD8, POLR1HASP, PHLDB1, KRTAP5-9, GBA1LP, ZNF514, NHLRC3, SLC22A15, KIAA0753, CTLA4, IFITM10, SH3TC1, PKD1P1,
ZNF875, NCSTN, GOLGA8J, SLC46A3, MAN1B1, KRABD4, VAMP1, LCAT, MBD6, HSF4, MED15P6, NBPF15, RP11-295K3.1, SPIN3, ZNF862, SIRT7, AL589743.1, GGCX, TMEM234, ASAP2, CTAGE4, RP11-309L24.4, SCN8A, PARP6, FYRD1,
AP000347.2, TBC1D3B, AF011889.5, CLBA1, CALML6, RP4-669L17.8, ANKRD30BP1, RHBDL1, POLN, RHBDF1, NBEAP3, ZNF692, RP11-33O4.2, IL18BP, CACNB1, IQCN, ZNF135, ZNF84, CTBS, RPL32P3, CTSZ, PKD1, MT-ND3, ZNF274, MAN2C1,
ADAMTS13, GPR173, RBM5, ZFYVE28, IFT172, SRSF5, LHX4, SLC38A10, TMEM175, THTPA, CLTCL1, HERC2P2, ZNF248, KCNS1, TBC1D3L, MAN2A2, AC008810.1, AL135745.1, PRCD, SKAP2, QRICH2, MATCAP1, FLYWCH1, DUXAP8, CHPF,
ZNF587, PLXNB2, DNAH1, LTB4R, PITPNM2, RHOT1P1, CATSPERH, HHIPL1, RP11-949J7.8, DYNLT4, LY6G5B, MICALL2, MT-CO3, DCAF8, NFE2L1, UBE2Q2P1, CCNL1, ARVCF, ZMIZ2, STX16, NXF1, PLEC, GLRB, USP35, POMT1,
IL34, TRAM2, MT-CYB, TEKT4, WNK1, PIGG, MT-ATP6, SEMA3C, AC255093.2, AGO4, TBX19, FNBP4, APOL1, PTPRM, HOXC8, SPTBN5, FCHSD1, TBC1D20, SPATA20, CTD-2331H12.5, CEP164, SH3BP5, LUM, GOLGB1, AC016582.2
